Organism: Homo sapiens
Source: Enrichr library BioPlanet 2019
Set type: genes taking part in a curated pathway
Resource: https://tripod.nih.gov/bioplanet/

Genes (10):
TYK2 IFNAR1 IFNA1 IFNB1 STAT2 ST13 STAT1 JAK1 IRF9 IFNAR2

Gene set: Interferon-alpha signaling pathway
